Organism: Homo sapiens
Source: miEAA, GO Annotations indirect mature

microRNAs (90):
- hsa-let-7a-5p
- hsa-let-7b-5p
- hsa-let-7c-5p
- hsa-let-7d-5p
- hsa-let-7e-5p
- hsa-let-7f-5p
- hsa-let-7g-5p
- hsa-let-7i-5p
- hsa-miR-107
- hsa-miR-1197
- hsa-miR-1227-3p
- hsa-miR-1233-5p
- hsa-miR-124-3p
- hsa-miR-1258
- hsa-miR-1273h-5p
- hsa-miR-1304-3p
- hsa-miR-130b-3p
- hsa-miR-149-3p
- hsa-miR-16-1-3p
- hsa-miR-181a-5p
- hsa-miR-218-5p
- hsa-miR-221-3p
- hsa-miR-2467-5p
- hsa-miR-26a-5p
- hsa-miR-29a-3p
- hsa-miR-30b-3p
- hsa-miR-30c-1-3p
- hsa-miR-30c-2-3p
- hsa-miR-3117-3p
- hsa-miR-3122
- hsa-miR-3152-5p
- hsa-miR-324-5p
- hsa-miR-329-3p
- hsa-miR-362-3p
- hsa-miR-3680-5p
- hsa-miR-3689a-3p
- hsa-miR-3689b-3p
- hsa-miR-3689c
- hsa-miR-377-5p
- hsa-miR-383-3p
- hsa-miR-383-5p
- hsa-miR-3913-5p
- hsa-miR-3927-3p
- hsa-miR-3941
- hsa-miR-4284
- hsa-miR-4451
- hsa-miR-4458
- hsa-miR-4500
- hsa-miR-450a-1-3p
- hsa-miR-455-3p
- hsa-miR-4639-3p
- hsa-miR-4645-3p
- hsa-miR-4699-5p
- hsa-miR-4717-3p
- hsa-miR-4728-5p
- hsa-miR-4761-5p
- hsa-miR-4774-3p
- hsa-miR-4775
- hsa-miR-4789-3p
- hsa-miR-4798-3p
- hsa-miR-545-5p
- hsa-miR-550b-2-5p
- hsa-miR-550b-3p
- hsa-miR-603
- hsa-miR-6086
- hsa-miR-625-5p
- hsa-miR-6499-3p
- hsa-miR-6513-5p
- hsa-miR-6516-5p
- hsa-miR-665
- hsa-miR-6778-5p
- hsa-miR-6779-5p
- hsa-miR-6780a-5p
- hsa-miR-6785-5p
- hsa-miR-6788-5p
- hsa-miR-6799-5p
- hsa-miR-6807-5p
- hsa-miR-6817-3p
- hsa-miR-6831-5p
- hsa-miR-6840-3p
- hsa-miR-6873-3p
- hsa-miR-6883-5p
- hsa-miR-7106-5p
- hsa-miR-7110-3p
- hsa-miR-7977
- hsa-miR-8485
- hsa-miR-877-3p
- hsa-miR-887-5p
- hsa-miR-933
- hsa-miR-98-5p

microRNA set: nuclear aryl hydrocarbon receptor complex (GO:0034753)
